Set: HP_METRORRHAGIA
Species: Homo sapiens
Database: MSigDB 2026.2.Hs, Human Phenotype Ontology
Description: Metrorrhagia. Bleeding at irregular intervals. [PMID:22594864]
Exact source: HP:0100608

Members (26):
- ACTN1 (actinin alpha 1)
- BCOR (BCL6 corepressor)
- F5 (coagulation factor V)
- FIP1L1 (factor interacting with PAPOLA and CPSF1)
- FLI1 (Fli-1 proto-oncogene, ETS transcription factor)
- GFI1B (growth factor independent 1B transcriptional repressor)
- GP1BA (glycoprotein Ib platelet subunit alpha)
- GP1BB (glycoprotein Ib platelet subunit beta)
- HPS5 (HPS5 biogenesis of lysosomal organelles complex 2 subunit 2)
- IRF2BP2 (interferon regulatory factor 2 binding protein 2)
- ITGA2B (integrin subunit alpha 2b)
- ITGB3 (integrin subunit beta 3)
- NABP1 (nucleic acid binding protein 1)
- NPM1 (nucleophosmin 1)
- NUMA1 (nuclear mitotic apparatus protein 1)
- PML (PML nuclear body scaffold)
- PRKAR1A (protein kinase cAMP-dependent type I regulatory subunit alpha)
- RARA (retinoic acid receptor alpha)
- STAT3 (signal transducer and activator of transcription 3)
- STAT5B (signal transducer and activator of transcription 5B)
- TBL1XR1 (TBL1X/Y related 1)
- TPM4 (tropomyosin 4)
- TRPM7 (transient receptor potential cation channel subfamily M member 7)
- TUBA8 (tubulin alpha 8)
- TUBB1 (tubulin beta 1 class VI)
- ZBTB16 (zinc finger and BTB domain containing 16)
